GO term: 3',5'-cGMP-inhibited cyclic-nucleotide phosphodiesterase activity
Species: Canis lupus familiaris
Database: Gene Ontology annotations
Description: Catalysis of the reaction: nucleoside 3',5'-cyclic phosphate + H2O = nucleoside 5'-phosphate; catalytic activity is decreased in the presence of cGMP.
Identifier: GO:0004119
Parent terms: is a 3',5'-cyclic-nucleotide phosphodiesterase activity
Aspect: molecular function
Evidence codes: IEA electronic annotation

Genes annotated directly (1):
- PDE3A (phosphodiesterase 3A): enables, IEA
